Gene set: Adenosylhomocysteine hydrolase deficiency
Species: Homo sapiens
Database: Enrichr library Rare Diseases AutoRIF Gene Lists
Set type: genes associated with a disease
Resource: https://amp.pharm.mssm.edu/geneshot/

Genes (56):
- NQO1 (NAD(P)H quinone dehydrogenase 1)
- MTHFD1 (methylenetetrahydrofolate dehydrogenase, cyclohydrolase and formyltetrahydrofolate synthetase 1)
- ADA (adenosine deaminase)
- GALT (galactose-1-phosphate uridylyltransferase)
- DNMT3A (DNA methyltransferase 3 alpha)
- HPRT1 (hypoxanthine phosphoribosyltransferase 1)
- AHCYL1 (adenosylhomocysteinase like 1)
- APOE (apolipoprotein E)
- MAT1A (methionine adenosyltransferase 1A)
- OGG1 (8-oxoguanine DNA glycosylase)
- NES (nestin)
- CBS (cystathionine beta-synthase)
- ADO (2-aminoethanethiol dioxygenase)
- PMM2 (phosphomannomutase 2)
- HSPD1 (heat shock protein family D (Hsp60) member 1)
- HCK (HCK proto-oncogene, Src family tyrosine kinase)
- KY (kyphoscoliosis peptidase)
- PEG3 (paternally expressed 3)
- PIGA (phosphatidylinositol glycan anchor biosynthesis class A)
- TG (thyroglobulin)
- SCD (stearoyl-CoA desaturase)
- MGMT (O-6-methylguanine-DNA methyltransferase)
- PNP (purine nucleoside phosphorylase)
- PTS (6-pyruvoyltetrahydropterin synthase)
- FASN (fatty acid synthase)
- HMGCR (3-hydroxy-3-methylglutaryl-CoA reductase)
- RIOX2 (ribosomal oxygenase 2)
- APRT (adenine phosphoribosyltransferase)
- PRMT1 (protein arginine methyltransferase 1)
- SIRT1 (sirtuin 1)
- MTHFR (methylenetetrahydrofolate reductase)
- CD4 (CD4 molecule)
- PCMT1 (protein-L-isoaspartate (D-aspartate) O-methyltransferase)
- GK (glycerol kinase)
- AHCY (adenosylhomocysteinase)
- RACK1 (receptor for activated C kinase 1)
- FAH (fumarylacetoacetate hydrolase)
- PPARGC1A (PPARG coactivator 1 alpha)
- APC (APC regulator of Wnt signaling pathway)
- CASP3 (caspase 3)
- CEBPA (CCAAT enhancer binding protein alpha)
- DGUOK (deoxyguanosine kinase)
- ADK (adenosine kinase)
- SRC (SRC proto-oncogene, non-receptor tyrosine kinase)
- GAN (gigaxonin)
- DYRK1A (dual specificity tyrosine phosphorylation regulated kinase 1A)
- GNMT (glycine N-methyltransferase)
- BAX (BCL2 associated X, apoptosis regulator)
- OMP (olfactory marker protein)
- BACE1 (beta-secretase 1)
- MEST (mesoderm specific transcript)
- CAPS (calcyphosine)
- MPV17 (mitochondrial inner membrane protein MPV17)
- PGC (progastricsin)
- SNRPN (small nuclear ribonucleoprotein polypeptide N)
- PEMT (phosphatidylethanolamine N-methyltransferase)
